GO term: cornification
Species: Mus musculus
Database: Gene Ontology annotations
Description: A type of programmed cell death that occurs in the epidermis, morphologically and biochemically distinct from apoptosis. It leads to the formation of corneocytes, i.e. dead keratinocytes containing an amalgam of specific proteins (e.g., keratin, loricrin, SPR and involucrin) and lipids (e.g., fatty acids and ceramides), which are necessary for the function of the cornified skin layer (mechanical resistance, elasticity, water repellence and structural stability).
Identifier: GO:0070268
Parent terms: is a programmed cell death; part of keratinization
Aspect: biological process
Evidence codes: IEA electronic annotation; IMP mutant phenotype; ISO sequence orthology

Genes annotated directly (9):
- Sprr1a (small proline-rich protein 1A): involved in, ISO
- Krt1 (keratin 1): involved in, IEA; ISO
- Krt2 (keratin 2): involved in, IEA; ISO
- Casp14 (caspase 14): acts upstream of or within, IMP PMID:17515931
- Tgm1 (transglutaminase 1, K polypeptide): involved in, ISO
- Cers3 (ceramide synthase 3): involved in, IMP PMID:22038835
- Krt10 (keratin 10): involved in, ISO
- Cyp26b1 (cytochrome P450, family 26, subfamily b, polypeptide 1): acts upstream of or within, IMP (occurs in epidermis) PMID:22366455
- Tmem79 (transmembrane protein 79): acts upstream of or within, IMP PMID:24084074
